Transcription factor: BAZ2B (bromodomain adjacent to zinc finger domain 2B)
Species: Homo sapiens
Database: ChEA3 tissue library, lymphatic
Content: genes co-expressed with the factor in samples of this tissue

Co-expressed genes (300):
MYO9A, ANKRD36C, SHPRH, CCDC90B, BLTP1, ANKRD36, REV3L, AK9, ZNF670-ZNF695, PLEKHM3, ZNF407, ZNF573, CPLANE1, PUS7L, ACOT11, ZBTB20, SMAD2, RP11-124L9.2, ZNF493, IGFL4, ZNF81, SULT1C5P, TRAPPC3L, FER, CHD9,
PRR4, ZNF462, RP11-646I6.3, AC008072.1, ACVR2A, ATAD2B, INTU, ERCC6L2, NCOR1, VPS13B, INO80D, RP11-9J18.1, ZNF471, ARIH1, ADAM32, MBD5, BIRC6, TTC28, EFHC1, GADL1, FBXL4, CCDC91, CCDC144A, SPATA17, KIAA2012,
TMEM106B, EPPIN, AC092881.1, ERVW-1, POLK, ULK4, TET1, METTL25, LRRC37A16P, ZNF280D, B4GALNT2, BRWD1, AKAP9, FGF13, WTIP, LCLAT1, CCDC144BP, ZBED6, SPECC1, CTD-2554C21.2, NOPCHAP1, TIGD1, GSTO2, CCDC30, FAM47E,
ZDHHC15, TULP4, MTRNR2L12, CCDC169, FBXO15, LCORL, MAML2, EMP2, PGM5P2, ZNF626, MINDY2, DISC1, AC159540.14, TPH2, AL078584.1, EPC1, B3GNT7, FRK, YIPF4, SCAPER, FSIP2, MTHFD2L, AC000367.1, PPIP5K2, STX17,
INPP4B, TECRL, HMBOX1, MAB21L3, TANC2, FRG1HP, ATRX, CEP170, KRT18P31, PIBF1, ANKRD6, GCC2, NOTCH2NLA, NXNL2, CLN5, ACAP2, ALMS1, MAP3K1, TMEM14EP, SLC16A7, NABP1, LPP, PATE4, GAB1, PDE4DIP,
RP5-1021I20.4, STXBP5, GPATCH2L, WDPCP, GFOD1, SRGAP3, CDKL5, POU5F2, CCDC171, MAGI2, ATP10D, NBEA, ZNF121, ZNF460, ABO, HNRNPA1P54, SMIM8, ZNF519, KMT2C, MKLN1, SBF2, USP8, RPAP2, WHAMMP3, SRGAP2C,
SPTLC3, RP11-15B24.5, NEGR1, ZNF765, ARK2N, CCDC7, NRIP1, CCDC148, ARHGAP5, CACNB4, RP11-33B1.1, NOL4L, TBCK, ACSBG1, CENPC, PEAK1, PHIP, STXBP4, LDHAL6CP, ZNF28, ZNF254, CLASP2, ELF2, RPL21P32, ZKSCAN7,
JMJD1C, RP11-705C15.2, ACTR3C, MCPH1, KCNV1, ZNF236, ZNF678, ZNF644, ZNF774, BCDIN3D, HECTD4, ZNF566, AC007790.4, RP11-1023L17.1, CEP350, EYS, WRN, TOGARAM1, RPS4XP5, EEF1A1P3, KDM5A, LCOR, ARHGAP15, ZNF148, NAV3,
SUCLG2P4, PIK3C3, CTD-2311M21.2, DNAJB14, MTRFR, ZNF674, RICTOR, BCAS3, SSBP2, CORIN, CHM, ZNF605, PLEKHA3, TET3, ADAMTSL3, SENP7, FRY, SPINK2, IL1R1, TATDN1P1, ZNF37A, ROCK1, DOCK7, ZNF333, FRS2,
RP11-478C6.2, TRIM13, RP11-16E23.4, AC002429.5, DLEU1, PDS5B, PCDH9, SHISA9, ZNF345, PRDM5, LHFPL5, CCDC125, TRDMT1, RP11-10O17.1, RIF1, RAB11FIP2, NBPF9, USP34, TPRXL, RAB27B, ZNF529, FAM228B, TMEM182, PPP1R12A, ANKEF1,
DIS3L2, ZNF43, RP11-631M6.3, LINC02898, AHI1, RRN3P3, CARMIL1, LRRC37B, RP5-1063M23.3, CSPG4P12, ZNF891, CTD-2566J3.2, RPL23AP18, XRRA1, RP11-402K9.1, ZNF468, RP11-484L7.2, RP11-157L3.11, KLF12, CDC40, ABRAXAS1, AKT3, TRPM7, MYLK3, RASGEF1B,
STAG1, KIDINS220, RP5-1099D15.1, RNF169, ABCC9, CYP46A1, EXOC4, ZNF415, PCDHA4, SLC5A2, GANC, SNX13, ZSCAN30, MCF2L2, RAB11FIP1P1, TIMM23B, WFDC11, ZNF141, ELAPOR1, PDK1, PDZK1, BPTF, EPC2, RGPD8, PLEKHA5
